# RP11-458D21.2

Organism: Homo sapiens
Source: miEAA, NPInter precursor

microRNAs (3):
- hsa-mir-181d
- hsa-mir-194-2
- hsa-mir-421
